WAY-626492
Homo sapiens, Probes & Drugs

Targets (7):
- RORC (RAR related orphan receptor C): biochemical pActivity 4.47
- MAPT (microtubule associated protein tau): biochemical pActivity 4.85
- LMNA (lamin A/C): biochemical pActivity 4.45
- HTT (huntingtin): biochemical pActivity 4.9
- MITF (melanocyte inducing transcription factor): cellular pActivity 5.83
- AMPC: biochemical pActivity 5.35
- ALDH1A1 (aldehyde dehydrogenase 1 family member A1): biochemical pActivity 4.7
